Gene set: LP-1
Species: Homo sapiens
Database: Harmonizome dataset Sanger Dependency Map Cancer Cell Line Proteomics
Description: cell line derived from Plasma Cell Myeloma Tumour (Cell Model Passports, SIDM00340)
Link: https://cellmodelpassports.sanger.ac.uk/passports/SIDM00340
Set type: cell line
Association: gene-cell line associations by differential expression of genes across cell lines
Measurement: protein expression by mass spectrometry

Higher abundance (98):
- ABHD14B (abhydrolase domain containing 14B)
- ACBD3 (acyl-CoA binding domain containing 3)
- ADAR (adenosine deaminase RNA specific)
- AGK (acylglycerol kinase)
- ALDOC (aldolase, fructose-bisphosphate C)
- ALPL (alkaline phosphatase, biomineralization associated)
- ANP32A (acidic nuclear phosphoprotein 32 family member A)
- ARFGAP2 (ARF GTPase activating protein 2)
- ARHGEF2 (Rho/Rac guanine nucleotide exchange factor 2)
- ATIC (5-aminoimidazole-4-carboxamide ribonucleotide formyltransferase/IMP cyclohydrolase)
- BACC1 (BPTF associated chromatin complex component 1)
- CASP3 (caspase 3)
- CASP7 (caspase 7)
- CBR4 (carbonyl reductase 4)
- CCS (copper chaperone for superoxide dismutase)
- CDK6 (cyclin dependent kinase 6)
- CDKN2C (cyclin dependent kinase inhibitor 2C)
- CDV3 (CDV3 homolog)
- CIAPIN1 (cytokine induced apoptosis inhibitor 1)
- CNDP2 (carnosine dipeptidase 2)
- COPS7B (COP9 signalosome subunit 7B)
- CORO7 (coronin 7)
- DCAF8 (DDB1 and CUL4 associated factor 8)
- DCPS (decapping enzyme, scavenger)
- DNAJC1 (DnaJ heat shock protein family (Hsp40) member C1)
- DNPH1 (2'-deoxynucleoside 5'-phosphate N-hydrolase 1)
- DTX4 (deltex E3 ubiquitin ligase 4)
- DUSP12 (dual specificity phosphatase 12)
- EDC4 (enhancer of mRNA decapping 4)
- EDEM3 (ER degradation enhancing alpha-mannosidase like protein 3)
- EIF2B4 (eukaryotic translation initiation factor 2B subunit delta)
- ENSA (endosulfine alpha)
- EPHX2 (epoxide hydrolase 2)
- EVI2B (ecotropic viral integration site 2B)
- FBXL8 (F-box and leucine rich repeat protein 8)
- FDPS (farnesyl diphosphate synthase)
- FHIT (fragile histidine triad diadenosine triphosphatase)
- FHL1 (four and a half LIM domains 1)
- FLAD1 (flavin adenine dinucleotide synthetase 1)
- FMNL1 (formin like 1)
- FNBP4 (formin binding protein 4)
- GAS2 (growth arrest specific 2)
- GNA11 (G protein subunit alpha 11)
- HOMER3 (homer scaffold protein 3)
- HSD17B8 (hydroxysteroid 17-beta dehydrogenase 8)
- HSP90B1 (heat shock protein 90 beta family member 1)
- IGHG1 (immunoglobulin heavy constant gamma 1 (G1m marker))
- IST1 (IST1 factor associated with ESCRT-III)
- LARP4B (La ribonucleoprotein 4B)
- LETM1 (leucine zipper and EF-hand containing transmembrane protein 1)
- LGMN (legumain)
- LIMD1 (LIM domain containing 1)
- LIME1 (Lck interacting transmembrane adaptor 1)
- MAD2L2 (mitotic arrest deficient 2 like 2)
- MCL1 (MCL1 apoptosis regulator, BCL2 family member)
- MDH1 (malate dehydrogenase 1)
- MIR6812 (microRNA 6812)
- MORC2 (MORC family CW-type zinc finger 2)
- MZB1 (marginal zone B and B1 cell specific protein)
- NHERF1 (NHERF family PDZ scaffold protein 1)
- NIF3L1 (NGG1 interacting factor 3 like 1)
- NIT1 (nitrilase 1)
- OTUD6B (OTU deubiquitinase 6B)
- PDCD4 (programmed cell death 4)
- PEX19 (peroxisomal biogenesis factor 19)
- PFDN4 (prefoldin subunit 4)
- PLCH1 (phospholipase C eta 1)
- PMVK (phosphomevalonate kinase)
- PPIL3 (peptidylprolyl isomerase like 3)
- PPP1R2 (protein phosphatase 1 regulatory inhibitor subunit 2)
- PTMA (prothymosin alpha)
- RABIF (RAB interacting factor)
- RNF113A (ring finger protein 113A)
- RPRD2 (regulation of nuclear pre-mRNA domain containing 2)
- SCAMP3 (secretory carrier membrane protein 3)
- SEC24C (SEC24 homolog C, COPII component)
- SHMT1 (serine hydroxymethyltransferase 1)
- SND1 (staphylococcal nuclease and tudor domain containing 1)
- SNX18 (sorting nexin 18)
- SPTA1 (spectrin alpha, erythrocytic 1)
- SRP19 (signal recognition particle 19)
- STS (steroid sulfatase)
- SUB1 (SUB1 regulator of transcription)
- TARS2 (threonyl-tRNA synthetase 2, mitochondrial)
- TIMM13 (translocase of inner mitochondrial membrane 13)
- TIMM44 (translocase of inner mitochondrial membrane 44)
- TIPRL (TOR signaling pathway regulator)
- TSTD1 (thiosulfate sulfurtransferase like domain containing 1)
- TXNDC5 (thioredoxin domain containing 5)
- UAP1 (UDP-N-acetylglucosamine pyrophosphorylase 1)
- UBA5 (ubiquitin like modifier activating enzyme 5)
- UCHL5 (ubiquitin C-terminal hydrolase L5)
- UCK2 (uridine-cytidine kinase 2)
- UFC1 (ubiquitin-fold modifier conjugating enzyme 1)
- USO1 (USO1 vesicle transport factor)
- YJU2 (YJU2 splicing factor homolog)
- ZFAND1 (zinc finger AN1-type containing 1)
- ZGPAT (zinc finger CCCH-type and G-patch domain containing)

Lower abundance (99):
- ABCD3 (ATP binding cassette subfamily D member 3)
- ACTN1 (actinin alpha 1)
- ADPRH (ADP-ribosylarginine hydrolase)
- AGPS (alkylglycerone phosphate synthase)
- AHSG (alpha 2-HS glycoprotein)
- AIDA (axin interactor, dorsalization associated)
- AP2M1 (adaptor related protein complex 2 subunit mu 1)
- ATP1A1 (ATPase Na+/K+ transporting subunit alpha 1)
- ATP4A (ATPase H+/K+ transporting subunit alpha)
- BRK1 (BRICK1 subunit of SCAR/WAVE actin nucleating complex)
- CACUL1 (CDK2 associated cullin domain 1)
- CARS2 (cysteinyl-tRNA synthetase 2, mitochondrial)
- CCDC137 (coiled-coil domain containing 137)
- CDK2AP1 (cyclin dependent kinase 2 associated protein 1)
- CDS2 (CDP-diacylglycerol synthase 2)
- CENPQ (centromere protein Q)
- CHCHD4 (coiled-coil-helix-coiled-coil-helix domain containing 4)
- CMAS (cytidine monophosphate N-acetylneuraminic acid synthetase)
- COLGALT1 (collagen beta(1-O)galactosyltransferase 1)
- CORO1B (coronin 1B)
- CPSF1 (cleavage and polyadenylation specific factor 1)
- CTNNA1 (catenin alpha 1)
- CTSZ (cathepsin Z)
- DERA (deoxyribose-phosphate aldolase)
- DOCK7 (dedicator of cytokinesis 7)
- ETS1 (ETS proto-oncogene 1, transcription factor)
- FKBP10 (FKBP prolyl isomerase 10)
- FKBP8 (FKBP prolyl isomerase 8)
- GATAD2A (GATA zinc finger domain containing 2A)
- GGPS1 (geranylgeranyl diphosphate synthase 1)
- GNAI3 (G protein subunit alpha i3)
- GPD2 (glycerol-3-phosphate dehydrogenase 2)
- GSTP1 (glutathione S-transferase pi 1)
- HK1 (hexokinase 1)
- IARS2 (isoleucyl-tRNA synthetase 2, mitochondrial)
- INF2 (inverted formin 2)
- INTS4 (integrator complex subunit 4)
- IPO8 (importin 8)
- ITGA11 (integrin subunit alpha 11)
- JUP (junction plakoglobin)
- KCNIP3 (potassium voltage-gated channel interacting protein 3)
- KCTD15 (potassium channel tetramerization domain containing 15)
- KIF1A (kinesin family member 1A)
- LIMD2 (LIM domain containing 2)
- LINC01205 (long independently transcribed non-coding RNA 1205)
- MAGED2 (MAGE family member D2)
- MT-CO2 (mitochondrially encoded cytochrome c oxidase II)
- MTA3 (metastasis associated 1 family member 3)
- MYL11 (myosin light chain 11)
- NADSYN1 (NAD synthetase 1)
- NDC1 (NDC1 transmembrane nucleoporin)
- NDUFA9 (NADH:ubiquinone oxidoreductase subunit A9)
- NENF (neudesin neurotrophic factor)
- NGRN (neugrin, neurite outgrowth associated)
- NOM1 (nucleolar protein with MIF4G domain 1)
- NSD1 (nuclear receptor binding SET domain protein 1)
- NTPCR (nucleoside-triphosphatase, cancer-related)
- PDLIM3 (PDZ and LIM domain 3)
- PKN1 (protein kinase N1)
- PKP4 (plakophilin 4)
- PLCB3 (phospholipase C beta 3)
- PLK1 (polo like kinase 1)
- PLS1 (plastin 1)
- PLXNA2 (plexin A2)
- PPHLN1 (periphilin 1)
- PPIL4 (peptidylprolyl isomerase like 4)
- PSPC1 (paraspeckle component 1)
- PTDSS2 (phosphatidylserine synthase 2)
- PTTG1IP (PTTG1 interacting protein)
- RAC1 (Rac family small GTPase 1)
- RFC3 (replication factor C subunit 3)
- RHOA (ras homolog family member A)
- RMND1 (required for meiotic nuclear division 1 homolog)
- RRAS2 (RAS related 2)
- SAP130 (Sin3A associated protein 130)
- SCAMP4 (secretory carrier membrane protein 4)
- SDR39U1 (short chain dehydrogenase/reductase family 39U member 1)
- SEC63 (SEC63 protein translocation regulator)
- SMPD1 (sphingomyelin phosphodiesterase 1)
- SMU1 (SMU1 DNA replication regulator and spliceosomal factor)
- SNRNP40 (small nuclear ribonucleoprotein U5 subunit 40)
- SRSF9 (serine and arginine rich splicing factor 9)
- STAMBPL1 (STAM binding protein like 1)
- STXBP3 (syntaxin binding protein 3)
- TACC3 (transforming acidic coiled-coil containing protein 3)
- TCF20 (transcription factor 20)
- TFB1M (transcription factor B1, mitochondrial)
- TMEM179B (transmembrane protein 179B)
- TMIGD2 (transmembrane and immunoglobulin domain containing 2)
- TRIM47 (tripartite motif containing 47)
- TSLIG2 (tRNA splicing ligase complex subunit 2)
- UBAC2 (UBA domain containing 2)
- VIS1 (viral integration site 1)
- VPS37A (VPS37A subunit of ESCRT-I)
- VSIG10L (V-set and immunoglobulin domain containing 10 like)
- VTI1B (vesicle transport through interaction with t-SNAREs 1B)
- WDR11 (WD repeat domain 11)
- ZAP70 (zeta chain of T cell receptor associated protein kinase 70)
- ZNF516 (zinc finger protein 516)
